Organism: Homo sapiens
Source: MSigDB 2026.2.Hs, GO biological process

Members (40):
EHMT2, TDRD12, MBD3L2B, KMT2A, SPIN1, HELLS, BEND3, SIRT1, HDAC1, MBD3L1, SMARCA5, DNMT3A, PPM1D, TRIM28, PIWIL2, SPOCD1, MOV10L1, ZNF304, SUZ12, MBD1, DNMT3L, MBD3L4, MBD3L3, MAEL, MBD2,
MBD3L5, DNMT1, TDRD9, TDRD5, C19orf84, ATF7IP, TDRD1, DDX4, FKBP6, TEX15, EHMT1, PIWIL4, SETDB1, MBD3, MBD3L2

Set: GOBP_DNA_METHYLATION_DEPENDENT_CONSTITUTIVE_HETEROCHROMATIN_FORMATION
DNA methylation-dependent constitutive heterochromatin formation
Exact source: GO:0006346
